# follicular thyroid carcinoma

Organism: Homo sapiens
Source: Rat Genome Database disease ontology annotations
Evidence codes: EXP inferred from experiment; IAGP association of genotype and phenotype; ISS sequence or structural similarity

A differentiated thyroid gland carcinoma that has material basis in follicular cells.

Genes annotated directly (9):
- NRAS (NRAS proto-oncogene, GTPase): IAGP from ClinVar PMID:12727991
- POLG (DNA polymerase gamma, catalytic subunit): IAGP from ClinVar PMID:21880868
- PRKAR1A (protein kinase cAMP-dependent type I regulatory subunit alpha): ISS from MouseDO
- KRAS (KRas proto-oncogene, GTPase): EXP from CTD PMID:27440272
- PTEN (phosphatase and tensin homolog): ISS from MouseDO
- DICER1 (dicer 1, ribonuclease III): IAGP from ClinVar PMID:17920623; IAGP from ClinVar PMID:19061226; IAGP from ClinVar PMID:21205968; 1 more
- THRB (thyroid hormone receptor beta): EXP from CTD PMID:27440272; ISS from MouseDO
- MSH2 (mutS homolog 2): IAGP from ClinVar PMID:25741868
- MINPP1 (multiple inositol-polyphosphate phosphatase 1): IAGP from ClinVar

Further genes annotated to more specific terms (3):
CBX7, NDUFA13, PSMB9

Identifier: DOID:3962
Synonyms: follicular adenocarcinoma; follicular adenocarcinomas; follicular adenocarcinoma, well differentiated; follicular carcinoma; follicular carcinoma of the thyroid gland; follicular thyroid carcinomas
Parent terms: is a differentiated high-grade thyroid carcinoma
Child terms with annotated genes: oncocytic carcinoma of the thyroid (3)
